ZBTB22 (zinc finger and BTB domain containing 22)
Homo sapiens, ChEA3 tissue library, prostate

Content: genes co-expressed with the factor in samples of this tissue

Co-expressed genes (300):
CNPY3, RXRB, RNF5, RING1, ZNF784, INTS15, BAG6, SKIC2, NR1H2, FKBP8, DGCR2, KLHDC3, PLD3, ARF5, USP19, STARD3, FASTK, DPP7, LMAN2, MAN2B1, GNB2, CDIPT, CUL7, MTCH1, TADA3,
MAN1B1, NFKBIL1, ZER1, EXOC3, FAM234A, ACTR1B, LSR, POR, AGPAT1, DNAL4, FBXW5, CDK9, BSG, ORMDL3, SLC39A7, PFKL, DDAH2, CUTA, NUDCD3, SPINT2, DVL2, SUMF2, PTPA, USF2, TRAPPC14,
VPS52, ERGIC3, POLDIP3, UNC45A, BAP1, RPL10A, TMEM129, PSKH1, FPGS, ACOT8, GAA, FAM89B, CCHCR1, RETSAT, UNC119, MOSPD3, SCRN2, PATZ1, BBLN, ANAPC2, BACC1, YIPF3, SLC38A10, PTPN6, CHMP7,
BRAT1, TAB1, USP20, DXO, TAF6L, IRF2BP1, MPND, TBC1D13, B3GAT3, UBXN6, DGCR6L, TPRA1, DENND1C, MIGA2, EIF2AK1, MEPCE, NAGLU, GPANK1, BTBD2, SMARCB1, TP53I13, GUSB, SLC41A3, TSC22D4, GPAA1,
MAP2K2, TRPC4AP, TOM1, WBP2, TMED4, R3HDM4, CHMP1A, FAAP100, CACFD1, TMEM115, ILRUN, MPG, ARF3, FLOT2, CADM4, TPRN, ACADVL, GPR137, IRF5, NLRX1, RPL29, RFNG, CALM3, RPS20, SMIM29,
ZNF76, ZNF282, CORO1B, STK11, GGT7, CD2BP2, TMEM259, NELFB, MCRIP1, GTPBP6, AIP, ATP6AP1, RHBDD2, PEPD, PRKCSH, GRHPR, ZNF358, SIRT6, RPL18, GMEB2, FIZ1, COPE, SPATA20, GMIP, XAB2,
ELMO3, CCAR2, NCSTN, RPS28, SURF1, B4GALT3, SPATA2L, PGAP3, RUSF1, ADAMTS13, INTS1, SLC33A2, ABHD12, RAB40C, TMEM120A, SNAP47, SLC25A6, ULK3, ZNF524, NOXA1, FLOT1, TRAPPC6A, TM9SF4, ARSA, MXD4,
NDUFV1, PLPPR2, LAMTOR1, LAMTOR4, NCKIPSD, NEU1, UCK1, PHPT1, SERF2, ACADS, DNAJC5, RGL2, SLC26A11, DNASE1L1, AAMP, ATG2A, RAB11B, HNRNPA0, U2AF2, CD151, INTS5, RNF167, BABAM1, GRINA, EHMT2,
STX5, SIGIRR, LLGL1, ZNF837, PYGO2, SLC25A1, OGFOD3, GANAB, SNAPC2, CSNK1G2, RHOT2, CDK20, BCAT2, POFUT2, ERBB2, SUPT5H, NSMF, GNA11, RPP25L, USP5, CMTR1, TMEM250, STXBP2, VARS2, ARL8A,
ARF1, FRS3, BCAP31, PPP2R1A, TMEM63B, SERTAD3, RNF31, PEX39, TRIM28, TAOK2, ADCK2, PEX19, HDAC10, DHX16, APBB3, RIC8A, ATP13A1, HS1BP3, SMARCD2, TMEM132A, SBF1, PKN1, R3HCC1, PIP4K2B, SSH3,
ABHD8, POMGNT2, KCTD2, ZFPL1, ITM2C, AGAP3, TSEN34, HMG20B, IZUMO4, ZNF212, UNC93B1, CCDC71, UBXN1, ZFTRAF1, HDHD3, CCM2, GTF2H4, GET4, GDI1, SURF4, ARVCF, RPL8, GNA12, MOGS, GPR107,
SPINT1, SHISA5, MGAT4B, SELENOO, CCS, TBC1D9B, GSS, GIT1, ABCA7, DNAJB2, SREBF2, CRELD1, TMED1, SLC2A4RG, DNAJC4, SCYL1, ZNF775, THAP8, CNNM4, STK25, PCED1A, LEMD2, TOR2A, CRB3, C6orf89
